SUN2 (Homo sapiens): relations recorded in MSigDB transcription factor motif sets

SUN2 has its expression controlled by EGR2; EGR3; EGR4; FOXO4; LEF1; MAX; MEIS1; MYC; NR3C1; RELA; SOX9; SP1; SRF.